Organism: Homo sapiens
Source: Harmonizome dataset DISEASES Text-mining Gene-Disease Association Evidence Scores
Set type: disease
Association: gene-disease associations from automated text-mining of biomedical literature
Measurement: association by text-mining

Genes (16):
PTPN12, PTPRD, PTPN11, FUT1, PTPRJ, LCK, PTPRC, LGALS1, DLL1, SYK, PTPN6, THY1, CXCL12, PLCG1, CD4, CD5

Set: cd45 deficiency
A severe combined immunodeficiency that is an autosomal recessive disease with T and B lymphocyte dysfunction, due to a large deletion at one allelle and a point mutation at the other. The point mutation resulted in the alteration of intervening sequence 13 donor splice site. The population of T lymphocytes is diminished and unresponsive to mitogen stimulation. The level of B lymphocyte numbers, serum immunoglobulin decreased with age. (Human Disease Ontology, DOID_0060014)
